ZFAND5 (Homo sapiens): relations recorded in MSigDB transcription factor motif sets

ZFAND5 has its expression controlled by ATF1; ATF3; ATF4; ATF6; BACH1; CREB1; ESR1; FOXO4 [PMID 16424905]; HNF1A; JUN; LEF1; MEF2A; NFE2; PAX4; RORA; SOX9; SP1.